negative regulation of epithelial cell proliferation (GO:0050680)
Drosophila melanogaster, FlyEnrichr library GO Biological Process GeneRIF

Set type: genes linked to the term through PubMed papers that mention both

Genes (11):
- Atg9 (Autophagy-related 9)
- yki (yorkie)
- Tnks (tankyrase)
- emc (extra macrochaetae)
- Traf6 (TNF-receptor-associated factor 6)
- dome (domeless)
- wg (wingless)
- eya (eyes absent)
- N (Notch)
- LIMK1 (LIM domain kinase 1)
- puc (puckered)
